GO term: gamma-glutamyl-gamma-aminobutyrate hydrolase activity
Species: Escherichia coli K-12
Database: Gene Ontology annotations
Description: Catalysis of the reaction: 4-(L-gamma-glutamylamino)butanoate + H2O = 4-aminobutanoate + L-glutamate.
Identifier: GO:0033969
Parent terms: is a hydrolase activity, acting on carbon-nitrogen (but not peptide) bonds, in linear amides
Aspect: molecular function
Evidence codes: IBA biological aspect of ancestor; IDA direct assay; IEA electronic annotation

Genes annotated directly (1):
- puuD (gamma-glutamyl-gamma-aminobutyrate hydrolase): enables, IDA PMID:15590624; IEA; IBA
